GO term: copper ion transmembrane transport
Species: Candida parapsilosis CDC317
Database: Gene Ontology annotations
Description: The directed movement of copper cation across a membrane.
Identifier: GO:0035434
Synonyms: copper cation transmembrane transport; copper ion membrane transport
Parent terms: is a copper ion transport; is a monoatomic cation transmembrane transport
Aspect: biological process
Evidence codes: IEA electronic annotation

Genes annotated directly (2):
- CTR1 (high-affinity Cu transporter): acts upstream of or within, IEA
- CTR2 (low-affinity Cu transporter): acts upstream of or within, IEA
